Organism: Escherichia coli K-12
Source: Gene Ontology annotations
Aspect: biological process
Evidence codes: IBA biological aspect of ancestor; IMP mutant phenotype

Genes annotated directly (16):
- apaH (diadenosine tetraphosphatase): acts upstream of or within, IMP PMID:27718375
- lon (Lon protease): acts upstream of or within, IMP PMID:27718375
- yadG (putative ABC transporter ATP-binding protein YadG): acts upstream of or within, IMP PMID:27718375 | involved in, IBA
- cysE (serine acetyltransferase): acts upstream of or within, IMP PMID:27718375
- yagJ (protein YagJ): acts upstream of or within, IMP PMID:27718375
- cysB (DNA-binding transcriptional dual regulator CysB): acts upstream of or within, IMP PMID:27718375
- yebG (DNA damage-inducible protein YebG): acts upstream of or within, IMP PMID:27718375
- recN (DNA repair protein RecN): acts upstream of or within, IMP PMID:3526390
- intF (putative phage integrase): acts upstream of or within, IMP PMID:27718375
- ybaK (Cys-tRNA(Pro)/Cys-tRNA(Cys) deacylase YbaK): acts upstream of or within, IMP PMID:27718375
- cmk (cytidylate kinase): acts upstream of or within, IMP PMID:27718375
- appY (DNA-binding transcriptional activator AppY): acts upstream of or within, IMP PMID:27718375
- betB (betaine aldehyde dehydrogenase): acts upstream of or within, IMP PMID:27718375
- eutK (putative structural protein, ethanolamine utilization microcompartment): acts upstream of or within, IMP PMID:27718375
- recJ (ssDNA-specific exonuclease RecJ): acts upstream of or within, IMP PMID:27718375
- ddlA (D-alanine--D-alanine ligase A): acts upstream of or within, IMP PMID:27718375

GO term: response to X-ray
Any process that results in a change in state or activity of a cell or an organism (in terms of movement, secretion, enzyme production, gene expression, etc.) as a result of X-ray radiation. An X-ray is a form of electromagnetic radiation with a wavelength in the range of 10 nanometers to 100 picometers (corresponding to frequencies in the range 30 PHz to 3 EHz).
Identifier: GO:0010165
Synonyms: response to X-ray radiation stimulus
Parent terms: is a response to ionizing radiation
